Organism: Caenorhabditis elegans
Source: Gene Ontology annotations
Aspect: molecular function
Evidence codes: IBA biological aspect of ancestor

Genes annotated directly (3):
- gei-17 (E3 SUMO-protein ligase gei-17): enables, IBA
- pmlr-1 (FHA domain-containing protein): enables, IBA
- tag-68 (Mothers against decapentaplegic homolog): enables, IBA

GO term: transcription regulator inhibitor activity
A molecular function regulator that inhibits the activity of a transcription regulator via direct binding and/or post-translational modification.
Identifier: GO:0140416
Parent terms: is a molecular function inhibitor activity
